# fifth segment of antenna

Organism: Drosophila melanogaster
Source: FlyBase phenotype annotations (phenotypic class, or the anatomical structure affected)

Segment of the antenna at the base of the arista.

Genes whose perturbation gives this phenotype (1):
- Asx (Additional sex combs): Asx<ku256> (somatic clone) PMID:17654717

Identifier: FBbt:00004517
Synonyms: antennal segment 5
Parent terms: is a basal cylinder
